# Oligodendrocytes, Brain

Organism: Homo sapiens
Source: ScType database
Tissue: Brain

Expressed markers (12):
- CLDN11 (claudin 11)
- CNP (2',3'-cyclic nucleotide 3' phosphodiesterase)
- FA2H (fatty acid 2-hydroxylase)
- GALC (galactosylceramidase)
- MAG (myelin associated glycoprotein)
- MBP (myelin basic protein)
- MOG (myelin oligodendrocyte glycoprotein)
- OLIG1 (oligodendrocyte transcription factor 1)
- OLIG2 (oligodendrocyte transcription factor 2)
- OLIG3 (oligodendrocyte transcription factor 3)
- SOX10 (SRY-box transcription factor 10)
- UGT8 (UDP glycosyltransferase 8)
